Organism: Arabidopsis thaliana
Source: Gene Ontology annotations
Aspect: molecular function
Evidence codes: IEA electronic annotation

Genes annotated directly (1):
- PMEPCRA (methylesterase PCR A): enables, IEA

GO term: rRNA N-glycosylase activity
Catalysis of the hydrolysis of the N-glycosylic bond at A-4324 in 28S rRNA from rat ribosomes or corresponding sites in 28S RNA from other species.
Identifier: GO:0030598
Synonyms: rRNA N-glycosidase activity
Parent terms: is a RNA glycosylase activity; is a catalytic activity, acting on a rRNA
